Gene list: tricarboxylic acid metabolic process
Species: Homo sapiens
Database: Harmonizome dataset GO Biological Process Annotations 2025
Description: The chemical reactions and pathways involving dicarboxylic acids, any organic acid containing three carboxyl (COOH) groups or anions (COO-). (Gene Ontology, GO_0072350)
Link: http://amigo.geneontology.org/amigo/term/GO:0072350
Set type: biological process
Association: gene-biological process associations from curated gene annotations
Measurement: association by literature curation

Genes (12):
- ACLY (ATP citrate lyase)
- ACO1 (aconitase 1)
- ACO2 (aconitase 2)
- ASS1 (argininosuccinate synthase 1)
- GRID1 (glutamate ionotropic receptor delta type subunit 1)
- IDH1 (isocitrate dehydrogenase (NADP(+)) 1)
- IDH2 (isocitrate dehydrogenase (NADP(+)) 2)
- IDH3A (isocitrate dehydrogenase (NAD(+)) 3 catalytic subunit alpha)
- IDH3B (isocitrate dehydrogenase (NAD(+)) 3 non-catalytic subunit beta)
- IDH3G (isocitrate dehydrogenase (NAD(+)) 3 non-catalytic subunit gamma)
- PCK1 (phosphoenolpyruvate carboxykinase 1)
- SIRT4 (sirtuin 4)
